# ZNF267 (zinc finger protein 267)

Organism: Homo sapiens
Source: ChEA3 tissue library, innate immunity
Content: genes co-expressed with the factor in samples of this tissue

Co-expressed genes (300):
COQ10B, TNFAIP8, ARL8B, SAV1, PPP3CC, NFKBIA, PSEN1, KMO, ABI1, SDC4, RIPK2, BCL2A1, NFE2L2, RABGEF1, FNIP2, ICAM1, IRAK2, LRRFIP2, CFLAR, SQOR, GBP2, DYRK3, LACTB, ZNF277, PCGF5,
BACH1, TANK, SNX9, ELOVL7, LITAF, PIM1, PLK3, UBE2D1, SOD2, USP12, CCRL2, DDX60L, GTF2B, DYNLT3, ZNFX1, IRF1, MCTP1, INSIG1, DRAM1, TICAM1, ACOT9, TNFAIP3, TP53BP2, MGAT2, NFKB2,
ATF3, RIPK1, ETS2, WTAP, MTRF1L, KLF9, ELL2, TIPARP, ZC3H12A, IER3, CCL3, PTGES3P1, CYLD, SLC41A2, TRAF1, MB21D2, TMEM185B, NFKBIZ, ACSL5, GORAB, HIVEP2, MORC3, AMPD3, EHD1, PLGRKT,
ABL2, PPTC7, NFKB1, PHF11, ANKLE2, TRIP10, GMEB2, MFHAS1, TNIP2, PALM2AKAP2, CD83, NEURL3, NBN, PPP1R15B, DUSP10, C8orf76, GADD45B, RASL11A, TENT2, WBP4, MAP2K3, BAZ1A, CDKN1A, ZC3H12C, STK17A,
NANS, RBBP8, AFG2B, PRKAG2, DNAJB6, RP2, F3, PRXL2C, TJP2, OSER1, LCP2, ARID5A, RFFL, CYP21A2, PTGER2, HBP1, PIM3, UBE2Z, TNF, GPR132, ADORA2A, PRPF3, RNF19B, PNRC1, HLX,
MAP3K8, STARD8, WI2-1896O14.1, SOCS3, EPG5, STX11, MAD2L1BP, PARP12, LRCH1, CCL4, TRIM25, CD274, ARL5B, TMEM217, DCP1A, DNAJB9, SMIM3, STX5, SP100, GCH1, PTPN1, PTGS2, TBK1, SAT1, RELA,
RBM22, COXFA4L3, STAT4, ACTN2, N4BP2L1, RP11-465B22.3, IL36RN, ZNF350, IL4R, RASGEF1B, DENND4A, IER5, ABRAXAS2, ZBTB43, IL15, TDRD7, ACOX3, CC2D1B, CH17-472G23.4, SWT1, CD44, ACSL1, PLEKHF2, BIRC2, ELL,
TTC4, DERL1, EREG, SPPL2A, PPP4R1L, HCAR2, NABP1, SGMS2, AC013461.1, FAM107B, CXCL2, LAP3, CYRIA, TEC, CFAP99, STK26, B4GALT5, GOLT1B, SLFN5, ZNF200, BCAR3, SAMTOR, PTPN2, RP11-611O2.3, SAMSN1,
FICD, TCHH, TMEM123, HCAR3, BANP, STAT5A, TRIM26, RNF144B, MAMLD1, ADA, CTD-3088G3.8, ERO1B, ICAM4, DNAJC25-GNG10, CGAS, BTG3, XBP1, MMP19, TGIF1, NRP2, TNFAIP2, SLC11A2, FUT4, SPSB1, C2orf76,
ZNF654, TICAM2, ARFGAP3, GLA, ALKBH1, ELK1, C3orf38, PDCD10, DUSP2, TRMT44, NAMPT, SCN1B, CCSER2, YRDC, EPOP, DDX60, CXCL8, SBSN, RBM47, ERP44, VRK2, PLAUR, PML, PDE4DIP, CASP4,
FKRP, CCL3L3, DTX3L, SBNO2, MOB2, TNFSF9, KLHL21, ANXA1, RHBDF2, PI4K2B, NFKBIB, RP11-443P15.2, KBTBD8, IFIH1, IL6R, PLEK, KLF5, SLC25A28, ZNF140, MASTL, PSTPIP2, RBM7, PHLDA2, RAP2C, ATP13A3,
P2RX4, GPAT4, TMEM140, RHOU, DNAJC3, DUSP5, SLAMF7, PRDM1, IFI44, IL7, NINJ1, IL1R1, TNIP1, SP140L, IL15RA, CMAHP, CYTH1, CASP7, CCL20, HPN, APOL6, KIRREL2, DOCK4, RNF149, MOB3C
